Organism: Macaca mulatta
Source: Gene Ontology annotations
Aspect: molecular function
Evidence codes: IEA electronic annotation

Genes annotated directly (1):
- STK38 (serine/threonine kinase 38): enables, IEA

Further genes annotated to more specific terms (20):
- ANKRD13A (ankyrin repeat domain 13A)
- ANKRD13B (ankyrin repeat domain 13B)
- ANKRD13D (ankyrin repeat domain 13D)
- DDRGK1 (DDRGK domain containing 1)
- DNAJB2 (DnaJ heat shock protein family (Hsp40) member B2)
- DNAJC2 (DnaJ heat shock protein family (Hsp40) member C2)
- FAN1 (FANCD2 and FANCI associated nuclease 1)
- HGS (hepatocyte growth factor-regulated tyrosine kinase substrate)
- JARID2 (jumonji and AT-rich interaction domain containing 2)
- PEX1 (peroxisomal biogenesis factor 1)
- PEX6 (peroxisomal biogenesis factor 6)
- PLAA (phospholipase A2 activating protein)
- RIOK3 (RIO kinase 3)
- RNF169 (ring finger protein 169)
- SAYSD1 (SAYSVFN motif domain containing 1)
- SQSTM1 (sequestosome 1)
- TP53BP1 (tumor protein p53 binding protein 1)
- UIMC1 (ubiquitin interaction motif containing 1)
- USP15 (ubiquitin specific peptidase 15)
- VCP (valosin containing protein)

GO term: ubiquitin-like protein reader activity
A molecular adaptor that recognizes and binds a target protein containing a ubiquitin-like modification and that brings the target protein into contact with another protein to allow those proteins to function in a coordinated way.
Identifier: GO:0140035
Synonyms: ubiquitination-like modification-dependent protein binding; ubiquitination-like protein reader activity
Parent terms: is a protein-macromolecule adaptor activity
Child terms with annotated genes: ubiquitin-modified protein reader activity (18); UFM1-modified protein reader activity (3)
